plastid rRNA transcription
Arabidopsis thaliana, Gene Ontology annotations

The synthesis of ribosomal RNA (rRNA) from a plastid DNA template, usually by a specific plastid RNA polymerase.

Identifier: GO:0042794
Synonyms: rRNA transcription from plastid promoter
Parent terms: is a rRNA transcription; is a plastid transcription
Aspect: biological process
Evidence codes: IEA electronic annotation; IMP mutant phenotype

Genes annotated directly (5):
- BSM (Mitochondrial transcription termination factor family protein): acts upstream of or within, IMP PMID:21464319
- CFM3B (CRM family member 3B): involved in, IMP PMID:32143506
- KEA1 (K+ efflux antiporter 1): acts upstream of or within, IMP PMID:34235544 | involved in, IEA
- KEA2 (K+ efflux antiporter 2): acts upstream of or within, IMP PMID:34235544 | involved in, IEA
- RFC3: acts upstream of or within, IMP PMID:29367414 | involved in, IMP PMID:32143506
